Organism: Mus musculus
Source: miEAA, miRWalk GO mature

microRNAs (14):
mmu-miR-124-3p, mmu-miR-17-5p, mmu-miR-181a-5p, mmu-miR-19b-3p, mmu-miR-223-3p, mmu-miR-24-3p, mmu-miR-26a-5p, mmu-miR-301b-3p, mmu-miR-30e-5p, mmu-miR-33-5p, mmu-miR-340-5p, mmu-miR-425-5p, mmu-miR-758-3p, mmu-miR-9-5p

microRNA set: GO0045335 phagocytic vesicle
